# blood platelet

Organism: Rattus norvegicus
Source: TISSUES (Jensen lab), knowledge channel; confidence from 1 to 5
Aspect: BrendaTissueOBO

A minute, nonnucleated, disklike cytoplasmic body found in the blood plasma of mammals that is derived from a megakaryocyte and functions to promote blood clotting.

Genes annotated directly (1):
- Pla2g2a (phospholipase A2 group IIA): confidence 4, UniProtKB-RC

Identifier: BTO:0000132
Parent terms: part of blood plasma
